Organism: Homo sapiens
Source: Harmonizome dataset GO Biological Process Annotations 2025
Set type: biological process
Association: gene-biological process associations from curated gene annotations
Measurement: association by literature curation

Genes (8):
- DPYSL4 (dihydropyrimidinase like 4)
- DPYSL2 (dihydropyrimidinase like 2)
- DPYD (dihydropyrimidine dehydrogenase)
- CRMP1 (collapsin response mediator protein 1)
- UPB1 (beta-ureidopropionase 1)
- DPYSL3 (dihydropyrimidinase like 3)
- DPYSL5 (dihydropyrimidinase like 5)
- DPYS (dihydropyrimidinase)

Gene set: pyrimidine-containing compound catabolic process
The chemical reactions and pathways resulting in the breakdown of a pyrimidine-containing compound, i.e. any compound that contains pyrimidine or a formal derivative thereof. (Gene Ontology, GO_0072529)
Link: http://amigo.geneontology.org/amigo/term/GO:0072529
